Organism: Macaca mulatta
Source: Gene Ontology annotations
Aspect: molecular function
Evidence codes: IEA electronic annotation

Genes annotated directly (1):
- CDYL (chromodomain Y like): enables, IEA

GO term: (2E)-butenoyl-CoA hydratase activity
Catalysis of the reaction: 3-hydroxybutanoyl-CoA = (2E)-butenoyl-CoA + H2O. (2E)-butenoyl-CoA is also known as crotonoyl-CoA.
Identifier: GO:0120092
Synonyms: crotonyl-CoA hydratase activity
Parent terms: is a 3-hydroxyacyl-CoA dehydratase activity
